# non-canonical Wnt signaling pathway via MAPK cascade (GO:0038030)

Organism: Homo sapiens
Source: miEAA, GO Annotations indirect mature

microRNAs (37):
hsa-miR-1238-3p, hsa-miR-124-3p, hsa-miR-129-1-3p, hsa-miR-129-2-3p, hsa-miR-129-5p, hsa-miR-16-5p, hsa-miR-2276-5p, hsa-miR-24-3p, hsa-miR-29c-3p, hsa-miR-29c-5p, hsa-miR-30a-3p, hsa-miR-30d-3p, hsa-miR-30e-3p, hsa-miR-3124-3p, hsa-miR-3183, hsa-miR-3615, hsa-miR-4328, hsa-miR-4455, hsa-miR-4469, hsa-miR-4691-5p, hsa-miR-4723-3p, hsa-miR-518a-5p, hsa-miR-527, hsa-miR-548an, hsa-miR-574-5p,
hsa-miR-642a-5p, hsa-miR-670-3p, hsa-miR-6749-3p, hsa-miR-6769b-3p, hsa-miR-6792-3p, hsa-miR-6814-3p, hsa-miR-6817-3p, hsa-miR-6867-5p, hsa-miR-6872-5p, hsa-miR-6873-3p, hsa-miR-6892-3p, hsa-miR-7110-3p
